Organism: Homo sapiens
Source: Enrichr library Rare Diseases GeneRIF ARCHS4 Predictions
Set type: genes associated with a disease
Resource: https://www.ncbi.nlm.nih.gov/gene/about-generif

Genes (200):
ADAM8 LYN DTX3L GBP1 LILRB2 GNAI2 SPI1 TLR2 MSC STAT1 NCF2 THEMIS2 OSCAR RIGI RPS6KA1 NOD2 TEP1 RELB MYO1G SAMD9L PTPN1 TMEM127 ELF4 AQP9 IRF1
ISG20 EHD1 LILRB1 TRIM22 MAPKAPK2 SOCS1 PLEKHO1 PRKCD AMPD3 EHBP1L1 DHX58 DDX60 TNFRSF14 CD274 PARP14 IL10RA NLRC5 GBP2 FMNL1 HCLS1 RSAD2 GBP4 AP5B1 PLAUR IRF9
SLC15A3 LAP3 MX1 NFKB2 MVP SAMD9 SECTM1 GRAMD1A PML ACOD1 IFIT2 VASP CTSZ MOB3C TNFRSF1B CCR5 HLA-A SBNO2 OAS3 HLA-E IFIT1 NFKBIE ARHGAP30 TRIM21 IFNGR2
SQOR CCR1 RHOG CASP5 SIGLEC9 MGAT1 BATF2 TLR8 ISG15 TYMP HLA-B LCP1 PPP1R18 USP18 NCF1 MYO9B HELZ2 IFI16 CD40 GRN STX11 EPSTI1 SIGLEC1 NCF1C ADAR
LAPTM5 CSF2RB IFI35 OAS1 TNIP1 DOCK2 RAB35 WAS CSK IFI44 MAN2B1 RNF213 NFKB1 NADK PIM3 LILRB4 TRANK1 PIK3AP1 ADORA2A LRP10 WIPF1 MYD88 LILRA6 LCP2 APOL3
SHFL BCL3 ADGRE2 MX2 CXCL11 IFIH1 LILRB3 LGALS9 APOBR CD4 GPR132 DDX60L CMPK2 TNFSF10 NCF1B UNC93B1 HERC6 PARP9 ITGAX FCGRT NINJ1 HAPLN3 ARAP1 STAT6 LITAF
SLAMF7 LY6E TNFAIP2 IL1RN EMILIN2 TCIRG1 SRC CMTR1 TGFB1 CXCL10 ZC3H12A ZNFX1 OASL SMAP2 OGFR ICAM1 IRF7 ISY1-RAB43 PARP12 RNF19B TICAM1 CD68 HCK IL27 CTSS
PLEKHO2 TLR4 EFHD2 APOL6 PARP10 TRAF1 TRIM25 N4BP1 SH3BP1 PIK3R5 PILRA STAT2 CYTH1 OAS2 TAP1 ACSL1 IRF5 ARHGAP27 IFIT3 CYTH4 GMIP APOBEC3A ELL RIPK1 PI4K2B

Set: West nile virus
